Organism: Homo sapiens
Source: Enrichr library Virus-Host PPI P-HIPSTer 2020
Set type: human proteins that interact, or are predicted to interact, with a virus or viral protein
Resource: http://phipster.org/

Genes (19):
SRC, STAT1, CDK2, STAT3, FN1, GRB2, MEX3C, ICAM1, BRCA1, ATM, VCAM1, BAG3, CSNK2A1, SUMO2, SRPK2, NPM1, DIAPH1, ELAVL1, CD8A

Gene list: Human rhinovirus QCE VP1
